# Bile duct cancer

Organism: Homo sapiens
Source: Enrichr library Rare Diseases AutoRIF Gene Lists
Set type: genes associated with a disease
Resource: https://amp.pharm.mssm.edu/geneshot/

Genes (107):
- ABCG2 (ATP binding cassette subfamily G member 2 (JR blood group))
- ABO (ABO, alpha 1-3-N-acetylgalactosaminyltransferase and alpha 1-3-galactosyltransferase)
- AFP (alpha fetoprotein)
- AIP (AHR interacting HSP90 co-chaperone)
- ANG (angiogenin)
- APC (APC regulator of Wnt signaling pathway)
- ARC (activity regulated cytoskeleton associated protein)
- ARID1A (AT-rich interaction domain 1A)
- BAD (BCL2 associated agonist of cell death)
- BAP1 (BRCA1 associated deubiquitinase 1)
- BAX (BCL2 associated X, apoptosis regulator)
- BCR (BCR activator of RhoGEF and GTPase)
- BRAF (B-Raf proto-oncogene, serine/threonine kinase)
- BTC (betacellulin)
- CASP3 (caspase 3)
- CCK (cholecystokinin)
- CCL4 (C-C motif chemokine ligand 4)
- CCND1 (cyclin D1)
- CCS (copper chaperone for superoxide dismutase)
- CD24 (CD24 molecule)
- CD274 (CD274 molecule)
- CD34 (CD34 molecule)
- CD4 (CD4 molecule)
- CD44 (CD44 molecule (IN blood group))
- CD68 (CD68 molecule)
- CDH1 (cadherin 1)
- CDKN1A (cyclin dependent kinase inhibitor 1A)
- CDKN1B (cyclin dependent kinase inhibitor 1B)
- CDKN2A (cyclin dependent kinase inhibitor 2A)
- CDX2 (caudal type homeobox 2)
- CEACAM5 (CEA cell adhesion molecule 5)
- CRP (C-reactive protein)
- CTNNB1 (catenin beta 1)
- DCC (DCC netrin 1 receptor)
- EGF (epidermal growth factor)
- EGFR (epidermal growth factor receptor)
- EPCAM (epithelial cell adhesion molecule)
- ERBB2 (erb-b2 receptor tyrosine kinase 2)
- EZH2 (enhancer of zeste 2 polycomb repressive complex 2 subunit)
- FAP (fibroblast activation protein alpha)
- FAS (Fas cell surface death receptor)
- FGFR2 (fibroblast growth factor receptor 2)
- GAN (gigaxonin)
- GEM (GTP binding protein overexpressed in skeletal muscle)
- GNAS (GNAS complex locus)
- GPC3 (glypican 3)
- GPI (glucose-6-phosphate isomerase)
- HCCS (holocytochrome c synthase)
- HEBP1 (heme binding protein 1)
- HGD (homogentisate 1,2-dioxygenase)
- HGF (hepatocyte growth factor)
- HIF1A (hypoxia inducible factor 1 subunit alpha)
- HP (haptoglobin)
- HPD (4-hydroxyphenylpyruvate dioxygenase)
- IDH1 (isocitrate dehydrogenase (NADP(+)) 1)
- IDH2 (isocitrate dehydrogenase (NADP(+)) 2)
- IL6 (interleukin 6)
- IMP3 (IMP U3 small nucleolar ribonucleoprotein 3)
- INHA (inhibin subunit alpha)
- ITCH (itchy E3 ubiquitin protein ligase)
- KIT (KIT proto-oncogene, receptor tyrosine kinase)
- KRAS (KRas proto-oncogene, GTPase)
- KY (kyphoscoliosis peptidase)
- MARCO (macrophage receptor with collagenous structure)
- MDM2 (MDM2 proto-oncogene)
- MKI67 (marker of proliferation Ki-67)
- MMP2 (matrix metallopeptidase 2)
- MMP9 (matrix metallopeptidase 9)
- MTOR (mechanistic target of rapamycin kinase)
- MUC1 (mucin 1, cell surface associated)
- MUC2 (mucin 2, oligomeric mucus/gel-forming)
- MUC4 (mucin 4, cell surface associated)
- MUC5AC (mucin 5AC, oligomeric mucus/gel-forming)
- MUC6 (mucin 6, oligomeric mucus/gel-forming (gene/pseudogene))
- MVD (mevalonate diphosphate decarboxylase)
- MYC (MYC proto-oncogene, bHLH transcription factor)
- NFE2L2 (NFE2 like bZIP transcription factor 2)
- NMS (neuromedin S)
- NODAL (nodal growth differentiation factor)
- NOTCH1 (notch receptor 1)
- NRAS (NRAS proto-oncogene, GTPase)
- PCCA (propionyl-CoA carboxylase subunit alpha)
- PCNA (proliferating cell nuclear antigen)
- PDGFRB (platelet derived growth factor receptor beta)
- PIK3CA (phosphatidylinositol-4,5-bisphosphate 3-kinase catalytic subunit alpha)
- POLE (DNA polymerase epsilon, catalytic subunit)
- POR (cytochrome p450 oxidoreductase)
- PROM1 (prominin 1)
- PTEN (phosphatase and tensin homolog)
- PTGS2 (prostaglandin-endoperoxide synthase 2)
- PVR (PVR cell adhesion molecule)
- RELA (RELA proto-oncogene, NF-kB subunit)
- REN (renin)
- RHO (rhodopsin)
- ROS1 (ROS proto-oncogene 1, receptor tyrosine kinase)
- S100A4 (S100 calcium binding protein A4)
- S100P (S100 calcium binding protein P)
- SMAD4 (SMAD family member 4)
- SOX9 (SRY-box transcription factor 9)
- STAT3 (signal transducer and activator of transcription 3)
- TERT (telomerase reverse transcriptase)
- TGFB1 (transforming growth factor beta 1)
- TNF (tumor necrosis factor)
- TP53 (tumor protein p53)
- VEGFA (vascular endothelial growth factor A)
- VEGFC (vascular endothelial growth factor C)
- VIP (vasoactive intestinal peptide)
